CTR9 (CTR9 component of Paf1/RNA polymerase II complex)
Homo sapiens, GTRD 20.06

Method: at least one ChIP-seq meta-cluster of the factor in the promoter, -1000 to +100 bp from the transcription start site

Bound genes (82):
ABCA7, AC007383.3, AC026202.2, AC080078.2, AC145207.2, AL138963.4, ALAS1, AMD1, AP002807.1, BAG6, BAZ1A, BOLA1, BRIP1, CCNL1, CSDE1, DAPK3, EDEM1, EFEMP2, ENSG00000197182, ENSG00000232220, ENSG00000234350, ENSG00000236333, ENSG00000249673, ENSG00000253125, ENSG00000267174,
ENSG00000272888, ENSG00000278952, ENSG00000279753, ERCC3, EYS, FBXL5, GAS5, H2AC6, H2BC21, HNRNPC, HNRNPU, IQCN, LOC124900421, LRRC59, MASCRNA, Metazoa_SRP, MIR4530, MIR5695, MTFR2, MYL6, PABPC1, PDCD6IPP2, PGK1, POMT1, PRKAG1,
RBM39, RNA5S17, RNU6-1, RPL41, RPL9, RPS15AP11, SCAT8, SCG5, SFPQ, SLPI, SNORA3B, SNX22, SOX9-AS1, SRSF7, SYCE2, TAPT1, TCERG1, TLDC2, TLR5, TMEM138, TPM4, TPT1, TRA2B, VEZF1, VNN3P,
XXYLT1, YWHAZ, Y_RNA, ZDHHC8, ZEB2, ZNF207, ZNHIT2
